# Single cell expression cluster 97: Non-specific - Cellular respiration

Organism: Homo sapiens
Source: Human Protein Atlas

Genes (495):
MRPL57, COX17, ZCCHC9, MRPS11, TUFM, MIA, NME3, PHB2, NDUFA2, TRAPPC6A, MTCH2, RAB4A, PFDN4, C1orf53, TSR2, CYC1, SNAPIN, NDUFB8, C15orf40, CHCHD5, PEX39, VIM, NDUFS4, POP5, METTL5,
KIAA1191, XTBD1, ATP5MG, POP4, ARF5, GTF3C6, KXD1, SMIM38, ATP5MK, VPS28, PIH1D1, LSM3, SERPINA4, COQ9, COX8A, TELO2, MATCAP2, LIPF, CCKAR, NCLN, WDR13, LRRC47, ESRRA, MIX23, ROMO1,
COA5, COX6C, NTPCR, ATP1B1, PXMP2, ETFB, FLAD1, CHCHD2, TRIM74, HDHD2, IMMT, OMA1, TBCB, RNF25, ATP5PO, TMEM187, MRPL34, UQCR10, NDUFS8, IDH3B, PRDX3, TSPYL1, UQCR11, PGC, COX5B,
TMEM218, MRPL11, LOC114841035, HPF1, PGAM1, TRMT112, METTL2A, VPS29, AURKAIP1, CMC4, FAHD1, ECI1, NDUFS3, ANAPC13, NR1H2, ZNF32, NUDT7, LAMTOR2, HIGD2A, NHLRC1, ATP6V1G1, DMAC1, STUB1, CLPP, ATP5MC2,
POLR2C, TSLIG1, GAPDH, PPCS, RFXANK, MED31, MRPL41, TMEM161B, COQ3, C19orf53, DUSP19, ATP5F1D, NPM3, PPP1R35, UQCRC2, AK2, TBCA, HDHD5, SMIM26, ATP5F1C, GADD45GIP1, SERF2, NDUFA1, PNKD, CHURC1,
SUCLG2, ZFPL1, PSMG3, ZNF174, NIPSNAP3A, POLR2L, F8A1, C11orf98, COPS9, COPS7A, SSNA1, POMP, RPS19BP1, MRPS14, FASTKD3, TIMM21, PPP2R1A, NTAN1, SF3B5, PET100, AP5M1, UBL5, ARFRP1, ZDHHC4, DDRGK1,
NDUFA12, UBE2L3, COA6, MALSU1, COMMD8, BCS1L, CHCHD4, MRPS18C, LAMTOR5, VPS4A, PGA4, SLC9A4, NIT2, COL2A1, USP5, MRPL37, MRPL23, FAM174C, TRIM50, MRPS22, C1D, TXNL4A, ZNF419, TPGS1, NAXE,
NDUFC2, MTRES1, PPIE, MRPS17, EIF3K, HADH, MRPS16, CKMT1B, TIMM10, NDUFS5, UQCRC1, LGALS4, RWDD2B, BOLA3, ERH, TRUB2, TIMM44, MOCS2, DGUOK, NIPSNAP2, THAP11, ACO2, AKR7A2, AIP, MRPS28,
RTL8C, MRPL24, SDHC, TMX1, CD2BP2, COX5A, TMEM126A, NARS1, MRPL22, FASTKD4, NDUFB7, HINT1, ATP5MF, AKR7A3, MRPL4, NDUFA6, SURF1, COX16, DNAJC19, CCDC51, COX7A2, PIK3C2G, NDUFA5, COX6B1, ALDH1A1,
SNF8, MRPS33, SLIRP, CHIA, FIS1, ATP4B, VPS33B, TIPRL, IGHV1-69, ATP4A, DCTD, TMEM160, SDHB, APEH, SSBP1, APRT, CIAO2A, UQCRB, TMEM230, TIMM13, VDAC1, KGD4, STOML2, CKMT1A, ATP5F1B,
PHPT1, LSM5, HMGCL, SUMO1, THOC7, SLC60A1, NDUFAB1, MRPS34, SDR39U1, PDHB, NEDD8, NUDCD2, ISOC2, SLC25A11, DOHH, CBLIF, RABGGTB, CHCHD1, TMBIM4, COX7A2L, COA3, PEX11B, EMC6, CENPX, PSMD9,
EXOSC1, NDUFA11, CYSTM1, SIVA1, BUD31, CNOT7, FUNDC1, ANTKMT, PTGES2, MPLKIP, MRPL54, ATP5MJ, C22orf39, PCBD1, TMEM177, COX4I1, NCBP2AS2, HIGD1A, SDHAF1, NAA10, MRPL58, MRPL27, DDX41, BTF3L4, COA4,
LAGE3, KCNE2, YDJC, FBXL15, COPS6, FUT1, C8orf82, INTS13, C1QBP, MRPS26, GTPBP3, TMEM14A, BANF1, ZNF428, SAMM50, RUSC1, MPV17, LDHB, EIF2B5, SNRPF, C2orf76, TOMM40, MRPL12, DCTN2, GTF2H5,
HDDC3, TMEM234, OR7A10, PDHA1, SUCLG1, PDAP1, PCBP2, GLOD4, TXN2, AFG3L2, CCDC124, MTIF2, COX14, NDUFB2, GABARAPL2, NDUFAF8, IDH3G, CUEDC2, FARSA, GLI4, PHB1, MRPL13, ATP5F1A, UQCRFS1, MRPL20,
POLR3K, TMEM128, LSM1, TRAPPC2L, PSMD10, HINT2, DLD, MKKS, MIF, TOMM22, DPH3, PEX7, ATP5MC3, NDUFA8, CCKBR, JAGN1, COX7C, ATP5MC1, TOMM5, ELMO3, NDUFB3, TMED6, AK3, NBPF12, COX11,
A4GNT, TRAP1, MRPL51, HNRNPH1, MPC1, SNRPE, NDUFB10, GET3, MT1X, MRPL40, MRPL52, C14orf119, PTH, PEX2, SLX9, NDUFV1, RPL41, POLR2E, CHCHD10, HIKESHI, PEBP1, SLC25A10, ATP5PB, GTF3C5, RBM3,
FSAF1, VPS72, TRIM43, OXLD1, SRP9, MED11, UQCRH, CNIH1, ANKRD40, STARD10, SCO2, NDUFA10, COMTD1, KEAP1, ATP5PF, ZNF511, UQCRQ, CRIPT, TFAP4, NDUFB1, MRPL15, ATP5F1E, FH, TSR3, MTLN,
GTF3A, LSM7, RBX1, DNAJB2, MDH2, AP2M1, PSMB5, MRPL28, CHTOP, NUBP2, AIFM1, ANKRD39, DPY19L4, NDUFB9, DCTN3, NDUFC1, MRPS23, MRPL50, NDUFS7, PTRHD1, COX7B, ACAT1, TRAPPC2B, SMIM30, ARL16,
COX6A1, PNPLA4, MRPS21, SNX11, MEAF6, UQCC5, LYSET, TMEM242, EXOC7, ITPA, TMEM126B, POLR2J, CISD3, AKIP1, ATP5ME, MRPL21, NDUFB4, GSDMD, SIGLEC15, PGA3, CLIC1, RRAGA, MRPS35, PGA5, UQCC3,
ZNRD2, RPS27L, MUC6, MRPL16, C1orf122, RWDD1, DUSP12, MDH1, COXFA4, POLR2K, ACTR1B, SLC25A3, LTAP1, WRAP73, ATP5PD, TIMM17B, TCEAL8, NDUFS6, MRPL35, RAB11B
